CKM complex
Saccharomyces cerevisiae S288C, Gene Ontology annotations

Cyclin-dependent kinase complex which reversibly associates with the Mediator complex. In Saccharomyces cerevisiae it consists of SSN2, SSN3, SSN8 and SRB8.

Identifier: GO:1990508
Synonyms: CDK8 kinase module; SRB8-SRB11 complex; SRB8/9/10/11 complex
Parent terms: is a nuclear cyclin-dependent protein kinase holoenzyme complex
Aspect: cellular component
Evidence codes: IPI physical interaction

Genes annotated directly (4):
- SRB8 (Srb8p): part of, IPI PMID:11222739
- SSN2 (Ssn2p): part of, IPI PMID:11222739
- SSN3 (cyclin-dependent serine/threonine protein kinase SSN3): part of, IPI PMID:11222739
- SSN8 (cyclin-dependent protein serine/threonine kinase regulator SSN8): part of, IPI PMID:11222739
